Organism: Mus musculus
Source: Enrichr library TargetScan microRNA 2017
Set type: predicted targets of a microRNA
Resource: http://www.targetscan.org/

Genes (1418):
Aass, Ipo11, Mcf2l, Ptpn12, Pclo, Pacsin1, Fzd7, Cxcl12, Sorcs3, Syce2, Disc1, Nab1, Ptges3, Nkain2, Bicd2, Thoc3, Tmem250, Pttg1ip, F13a1, Aplf, Spi1, Zfp90, Adam22, Cep63, Cant1,
Peg3, Arsb, Ptov1, Spon1, Rbm14, Tnik, Cox11, Dsc2, Clcn5, Scn4a, Nkx2-1, Nrp1, Efr3b, Zfand3, Sash1, Dip2c, Sp7, Tm4sf1, Prkcg, Kank4, Gjb1, Pcdhac2, Shisa6, Nalf1, Dlc1,
Wnk3, Frmpd4, Slc5a8, Zbtb34, Ksr1, Gabbr2, Mob3b, Drc11, Pde4a, Samtor, Zmym3, Rbm33, Klhl40, Thsd7a, Txnl4a, Sec23b, Cox15, Colec10, Kcnn3, Smc1a, Plcd3, Cacng3, Dagla, Bcas1, Slc2a13,
Csmd1, Dcaf12l1, Saysd1, Ocln, Chrdl1, Ppp1r9b, Med29, Rhoq, Cmtr2, Sipa1l2, Rps6ka2, Gabre, Fis1, Pde3b, Elovl2, Slc8a1, Megf9, Gyg1, Ptgr2, Ubox5, Acly, Kcnk6, Nt5dc3, Rab5a, Mmp13,
Mmp24, Serp1, Calu, Tent5a, Cacng2, FUT5, Pcdhb3, Zc3h14, Lrch1, Cyp1a2, S100pbp, Sfrp1, Syt15, Mapkapk2, Lin7c, Slc35f4, Kctd16, Dhx8, Zfp618, Ahnak, Prex1, Mad2l1, Limd2, Klhl21, Adgra2,
Pogk, Eva1a, Nalf2, Arsg, H2bc7, Cdk12, Speg, Usp30, Bend3, Naa38, Nr3c1, Bend2, Tars2, Fkbp8, Txlng, Kbtbd11, Srsf1, B3galnt1, Shisal1, Ednrb, Fndc3b, Wdr26, Rab10, TAZ, Bcl2l11,
Dusp19, Zbtb44, Klhdc10, Plscr3, Kremen1, Rassf5, Sel1l, Adam28, Enpp5, Echdc1, Serinc2, Repin1, Ssr1, Myo16, Magi3, Lmln, Hgf, Dmd, Pgam1, N4bp2l1, Tnf, Zfp516, Sema6d, Inka2, Dclk1,
Dysf, Obsl1, Eef2k, Washc4, Jarid2, Frem2, Qki, Vtcn1, Robo2, Casp7, Cxcl2, Tle3, Sys1, Abhd6, Igf2bp1, Asph, Tnpo1, Raph1, Enah, Myzap, Atxn1, Hs6st1, Bsdc1, KRTAP4-5, Cxadr,
Zfhx3, Kcnc1, Trim13, Maml1, Egln1, Sfxn3, Zdhhc3, Nol8, Cers6, Lmbr1, Alx4, Rc3h1, Ppp2r3a, Cxcr1, Parva, Hps1, Arhgef37, Spred2, Vamp7, Plagl2, Gcsam, C11ORF54, Elavl1, ZNF780A, Sntb2,
Lrrc8b, Nprl3, Wdr72, Pdyn, Cd2, Pex13, Dcx, Myo1d, Baz2a, Psmb2, Slc1a2, Hipk2, Ncam2, Lcorl, Micos10, Oprk1, Apoa5, Idh3a, Glyctk, Frmd8, Zfp704, Rangap1, Clmn, Socs5, Pcdha10,
Trim24, Brk1, Plekha2, Irag1, Gcc2, Lrrc4, Epg5, Adgrl1, Diaph2, Rflnb, Fignl2, Hadha, Ankrd50, Atp1a2, Picalm, Gata2, Tmed10, Hif3a, Klhdc7a, Egflam, Prdm10, Celf2, Riox2, Necab1, Nts,
Nr1d2, Hoxa7, Ppargc1b, Slc25a21, Igf1, Uty, Trp53inp1, Psmd9, Gls2, Klf6, Zfp24, Pdcd11, Rab5b, Phkg2, Purb, Itsn1, Sgcb, Hipk1, Fstl5, Sp2, Srrm4, Cds2, Mbd1, Dnmt1, Zic4,
Myt1, Rab27b, Foxj2, Cadps, Scai, Rtp1, Stk26, Smc2, Thap2, Tmem229b, C9ORF139, Hspb7, Tbc1d22b, Gpd1l, Fbxo41, Ccng2, CXORF38, Dicer1, Zcchc14, Stx1b, Apold1, Egfr, Casd1, Sestd1, Erp44,
Antxr1, Klhl28, ZNF483, Ppp1r2, Cux1, Churc1, Ankrd33b, Pms1, DEFB129, Dmp1, Cd5, Tmem209, Gzf1, Cep350, Senp5, Hp1bp3, Plekhg1, Runx1t1, Il22ra2, Exoc3l2, H2bc15, Fmnl2, TPD52L3, Wipf1, Lifr,
Aplp2, Gatad2b, Kcnj10, Pcdhac1, Prpf38a, Cnnm2, Zscan30, Creb1, Lman1, Gna13, Rab31, Abitram, Trib1, Xylt1, Prrt2, Rab6b, Nav1, Rnf222, Prr18, Cnot10, Akt3, Rab12, Zfat, Agmat, Pgm2l1,
Riok1, Tmprss11b, Aspn, Glg1, Yipf5, Svip, Rph3al, Gtf3c3, Cd84, Dnajc19, Hspa12a, Rpl22, Pag1, Id3, Sema5a, Thbs1, Abtb3, Ppp1r17, Ptprt, Calhm1, Tgfbi, Gabra3, Trabd, Jmy, Pi15,
Rnaseh2a, CXORF40A, Fads1, Foxc1, Tm9sf3, Npepps, Dapk1, Atp5pb, Nol12, Ssc4d, Ap3s2, Gk, Coil, Gxylt1, Peg10, KRTAP9-4, Mtcl3, Shisa7, Pdk4, Lix1, Manbal, Akt1s1, Lgals8, Zfp608, Scube2,
Wnt5a, Zbtb1, Orc4, Cldn1, Vamp1, Slc43a2, Snx30, Il6ra, Pbx1, Slc39a9, Tldc2, C1ORF56, Zc3h7a, Scd1, Ablim1, Camk1d, Syt11, Setbp1, Pcdha6, Vsig10l, Rasl12, Bex4, Glcci1, Smpd3, Mrpl42,
Klhl23, Usp31, Rap1gap, Man1a2, Zfhx4, Yeats2, Hs2st1, Fnip1, Csgalnact2, Ssu2, Ormdl3, Katnal1, Rspo2, Aplnr, Cdk2, Wars1, Frem1, Spock2, Phka1, Gnl1, Gapt, C7ORF71, Rpp30, Slc9a6, Gga3,
Mn1, Cbx7, Usp4, Abhd13, Ncor1, Gfpt1, Trerf1, Rab6a, CYP2F1, Kctd21, Blk, Gli3, Slc4a4, Glul, Ssh2, Dnmt3a, Dhtkd1, G6pc2, Ca6, Nhlrc2, Uhmk1, Pcdha8, Osbpl8, Snx19, Rnd1,
Syap1, Mafg, Matn1, Tgds, Reps2, Nfasc, Paqr9, Abcf2, Caprin1, Shank3, Eeig1, Mcf2, Myo5a, Slc25a35, Clec16a, Vamp4, Nmt1, Sorbs2, Cops3, Als2, Tmem100, Cntn3, Bmf, Eml1, Best1,
Itih2, Smap2, Cdk14, Abhd5, Xpo7, Tmem19, Vps35, Fpgs, Dusp14, Scaf11, Socs4, Phf21a, Ncald, Capn15, Zbtb6, Zdhhc14, Dgke, Dstyk, Psmd11, Samd4b, Papolb, Mon1b, Smim5, Mars2, Susd6,
Igf1r, Phf3, Ero1a, Ccdc174, Ncmap, Rnf213, Prlr, Kat2b, Foxo3, Ltbp1, ZNF470, Cdcp1, Ptp4a2, Ddx6, Bdh1, Trpm8, Id2, Ankrd52, Jaml, Cenpf, Plcl1, Nacc1, Proser1, Sell, C11ORF87,
ZNF275, Slc30a8, Fosl2, Ubn2, Slc38a4, Sh3bp2, Hlf, Six4, Pof1b, Arl5a, Pmp2, Gdap2, Cpne8, Chst11, DCAF16, Cbx5, Ccr7, Cbl, Rnf38, Wipf2, Gdf10, Atrn, Pcdha5, Stx17, Pkn2,
Agk, Maoa, Cdr2, Olig1, Abca1, Celf1, Agps, Patz1, Mcl1, Rab39b, Cd55, Kcnip3, Mtfr1, Nup62cl, Dpysl5, Aph1b, Pikfyve, CNTNAP5, Smarcd2, Emp2, Icmt, Tnrc6b, Itgb1, Sgsm2, Mucl3,
Smad2, Rnls, Usb1, Yod1, Ipo9, Tgfa, Golga3, Ahi1, Tlcd5, Ttc9, Nacc2, Chrng, Wasf2, Gpr26, PLAC4, Sgcz, B4galt4, Atf7, Tmem14a, Pitpnb, Igdcc4, Mreg, Trarg1, Slc24a4, Apobec4,
Clic5, Ppp1r12a, Nxf1, Nek7, Tshz1, Ccl11, Npm2, Parvg, Kdm6a, Coro7, Krt85, Zfp609, Ncan, Mapk6, Nup153, Wac, Tlnrd1, Gsto2, Nutf2, Mbnl3, Chp2, Lamb1, Praf2, Tpst2, Dtx1,
Ppm1k, Hoxa1, Polr2f, Qser1, Txlnb, Fmnl3, Manea, Amer1, Aff4, Fchsd1, Hnf4a, Homer1, Ggh, Agpat5, Glra3, Duox1, Pygo2, Plxdc1, Adap1, Reep3, Mrps14, Rab33b, Tbx3, Ahcyl1, Lrrc59,
Slc12a2, Plrg1, Ypel5, Cysltr2, Usp46, Jade1, Rab1b, Rbm20, Hdhd2, Mef2a, Ccdc6, Zfp629, Slc5a3, Cimap3, Mrnip, Med24, Cep170, Arhgef10, Akain1, Ikbkb, Il23a, Hsd3b2, Dmxl1, Pcid2, Asxl1,
Grm1, Rnf2, Nudt16, Sepsecs, Pld1, Atn1, Arcn1, Tmem64, Arhgap29, D630045J12Rik, Tslp, Rnase13, Aldh1l2, Vma21, Dlx6, Galc, Gdpd1, Mmachc, Bdnf, Eya1, Clhc1, Aebp2, Arrb1, M6pr, Ralgapb,
Slc9a8, Tec, Nr4a3, Sec14l2, Sbno1, Kyat3, Tmem263, Pcdh15, Cav1, Prkn, Ccdc184, Zfp277, CXORF56, Crem, Cyp26b1, Ccser2, H2bc8, Prune2, Zbtb4, Nhlh2, Chtf8, Vps13c, Zmynd11, Abhd10, Tmem106b, Nfat5,
Qsox2, Pcdha4, Gpr17, Ndufaf6, Pcsk6, Rtf1, Erbb4, Polr3h, Xrra1, Dtx4, Oscp1, Chst2, Phlpp2, Pura, Dctn5, Gabrb1, Slc15a2, C5ORF15, Usp48, Tmem242, Camk2a, Slc26a7, Hcn2, Cttnbp2nl, Paip2b,
Ak2, Sox12, Gpd2, Gabrb3, Pcyt1b, Slc6a4, Akap5, Lsm14b, Impg2, Opa3, Fiz1, Tmem11, St8sia3, Il18bp, Ip6k2, Phf20l1, Mms22l, Srpra, Pcdha7, Ulk2, Nf1, Cd200, Auts2, Phf2, Epha5,
Ubtd1, Slc24a2, Mapk1, Kpna4, Itk, ZNF236, Vps53, Inpp5f, Mtf1, Sbf1, Tnks2, Shisa4, Cnot4, Il16, Tmem52b, Entrep2, Gprc5a, Ube2a, Mllt10, Sufu, Gria1, Nipbl, Entpd5, Slco3a1, Vps39,
Lamc1, Angptl7, Chd9, Apool, Thnsl1, Nanos1, Lin9, Trim67, Tafa5, Ankfn1, Mmp19, Trpc5, Naaladl1, Zfp207, Ecm2, Asb8, Clec12b, Polr2m, Svop, Dcun1d4, Cenpv, Reep1, Gprasp1, Sprn, Gpatch8,
Sfxn1, Atpaf1, Phf24, Ppp1r11, Sptssb, Serpinb6a, Cftr, Nbl1, Cdc42bpb, Cemip2, Rabgap1, Lpin2, Huwe1, Marchf1, Cenpp, Sh3bgrl2, Tenm1, Crls1, Mmp8, Igfbp5, Arid1b, POM121C, Rab15, Cc2d1b, Ap2a2,
C11ORF57, Rnf150, Habp2, Acox3, Smarcd1, Pcdha9, Prodh, Myo5b, Dedd2, Tpk1, Ptgr3, Bzw1, Tamalin, Col6a6, Mgrn1, Hbegf, Zc3h6, Plekhg2, Zfyve28, Krt2, Hemk1, Zfp36, Abhd4, Gab2, Bicra,
Map4, Zfp532, Neo1, Pdap1, Pbrm1, Prima1, Spry3, Atp11c, CAPN14, Sec14l1, Colec12, Rbm18, Btbd9, Nup58, Cald1, Timeless, Zyg11b, Stard7, Zbtb21, Btbd7, St8sia1, Txlna, Phactr2, Fbxo22, Snrpe,
Gdf11, Shisa3, Bbc3, Celf5, Apln, Desi2, Ca8, Fam120c, Slc12a7, Tcl1, Mrtfb, Rnase4, Cxcl3, Ccdc88a, Daam2, Bmpr2, Bbip1, Gigyf1, Gli2, Ccdc3, Cldn8, Zhx3, Ndst3, Pacsin3, Klf3,
Igfbp7, Rbmxl1, Peak1, Cops5, Sh2d4b, Ctnnd1, Otor, Cdadc1, Dnajc6, Ptpmt1, Slc12a1, Kctd15, Lcp1, Tgfbr1, Guca2a, Heph, Tmed4, ZNF605, Npm3, Zdhhc21, Tcf7, Klhl31, Dclre1b, Tspan3, Caln1,
Git1, Os9, Dnajb8, Rbms2, Ypel3, Lin28b, Cimip2b, C19ORF48, Mnt, Prdm16, Pan3, Pou4f1, Retreg3, Dio2, Ripply3, Ptgfrn, Rpl23a, Thpo, ARMS2, Prkar1a, Szt2, Arhgap44, Zbtb43, Cebpg, Pex5l,
Zbtb38, Pced1b, Usf3, Tmem132d, Trim25, F9, Fem1c, Clint1, Inpp4b, Man2a2, Gmppb, Grin2a, Gabra4, Dmtf1, Micall1, Chrna4, Rock2, Armcx5, Lpar1, Ippk, Nrip2, Kazn, Lin54, Meioc, Tmem169,
Creb5, Cyp1b1, Uba5, Add1, Pou2f2, Dhodh, Gm20552, Lrrtm3, Heatr6, Asb12, Lpp, Kdsr, Pirt, Hcfc2, Zcchc10, Hmgcs1, Xiap, Mrps10, Spast, Arhgef12, Hhat, Lhx3, Pabir3, Hmgb1, Coa7,
Hapln4, Celsr2, Nfib, Ralgps1, Mpped1, Rab7, Vat1l, Iqsec3, Atp6ap1, Cep85l, Rictor, Rgs21, Shc3, Epha4, Atoh8, Kcmf1, Ifnar1, Fcmr, Arhgef3, Lratd2, Tram2, Abl1, Ercc6, Elmo1, Jade3,
Pcdh18, Cables1, Fam149b, Rtl8b, Arf1, Hoxc13, Chrna5, Nucks1, Rpa1, Mblac2, Traf6, Bbx, Gpc4, Gfra1, Ctdsp1, Zfp784, Col19a1, Prss8, Fmn1, Adamdec1, Tgfbr2, FUT6, Tspan18, Gtpbp2, Mysm1,
Lin7b, Tnn, Dip2b, B4galt3, Nbr1, Sos2, Map2k3, Slc44a1, Fam110b, Opcml, Psen1, Sde2, Btn1a1, Slc25a48, Tmed5, Camsap2, Rnf170, Olfm1, Wdr47, Tril, Samd12, Ost4, Pea15a, Pbx3, Calcrl,
Slc46a3, Pcdha12, Larp4, Eeig2, Dph2, Mier1, Hnmt, Ppp6r3, Nfam1, Ppara, Vezf1, Copa, Rnf111, Rftn1, ZNF621, Sack1a, C9ORF131, Arfgef1, Gcg, Glipr1, Nkd1, Ccl19, Zdhhc15, Mical3, Rbm41,
Fbxw2, Ttll11, Brd4, C2ORF80, Dnaaf19, Tsku, Vps13d, Chdh, Sec62, Vrk1, Lpl, Krr1, Letm1, Naaladl2, C5ORF42, Ptprg, Sh3rf3, Mr1, Pcdh17, Dsg1a, Pcdha3, Sncb, Dspp, Kifc2, Rnf214,
Crebl2, Bcl11b, Clcf1, Kmt2c, Git2, Cycs, Rasal1, Natd1, Cdon, Qrsl1, Dab2ip, Prrx1, Slitrk2, Hdac7, Rgs18, Maz, Slc25a23, Cp, Ggcx, Onecut2, Cnp, Mitf, Bcl2l15, Prkca, Rab14,
Ccdc68, ZNF853, Mkln1, Plekhh1, Cadm1, Raver1, Clcc1, Cmc1, Tmem86a, Fshb, Map3k1, H1f1, Sec24a, Lcor, H2bc13, Itprip, Med26, Selenos, Spag16, Atxn7l3, Tspan6, Wdcp, C3ORF52, Unkl, Lhx9,
Fmo2, Diaph1, Grk6, Apba1, Unc5d, Tmcc3, Prpf40a, Snx18, Cdh5, Gjd3, Ptgfr, Kpna6, Pakap, Cntfr, Pxmp4, Itgam, Stag2, Zcchc12, Insig1, Dido1, Stum, Pou2f1, Sec22a, C2cd4c, Hoxc9,
Rasal2, Usp6nl, Ptpn14, Cyp4v3, Slc5a12, Brcc3, Cbll1, Plcb4, Ubap1, Cab39, Pom121, Lonrf2, Gpr156, Arhgap26, H2bc9, Fzd3, Pds5a, Tfap2c, Epop, Brdt, Dcun1d3, LINC00598, Kif1c, Zbtb7a, Best3,
Mecr, Brca1, Pcp4l1, Tead1, Arhgap12, G3bp2, Tuft1, Mlph, Ldaf1, Sardh, Gpx8, Rnf217, Arl14ep, Mdk, Amd1, Pdgfrb, Eps8, Arf4, Uvrag, Ldlrad2, Tspyl4, Tbc1d9, Slc37a2, Btf3l4, Nova1,
Col26a1, Plekhm3, Prkab2, Sik2, Zfp507, Epha7, Galnt9, Gpsm1, Pcdha2, Srl, Arhgap32, Cpeb1, Prok2, Dennd1b, Rbm19, Klhl5, Fut2b, Rad51d, Arl6ip1, Kcna1, Tor1aip2, Dmbx1, Pcdha11, Ift38, Tcf4,
Btaf1, Scn2a, KIAA0408, Usp13, Rmnd5a, Rab11fip2, Khk, KIAA1324L, Krt80, Cct6a, Slc17a8, Drosha, Btrc, Dph3, Meltf, Csdc2, Tmem33, Zbtb33, Dennd5b, C15ORF38-AP3S2, Prpf40b, KIAA1147, Atp11b, C15ORF53, Snx13,
Atxn1l, Agtrap, Zcchc3, Adamts3, Mdfi, Uck2, Msn, Rnf24, Tbc1d13, Tbl1xr1, Pkib, Cmtm4, Lca5, Ctsb, Arnt2, Pcdha1, Taok1, Atp6v1g1, Parp8, Ddx3y, Aak1, Larp1b, Enox2, Slc9a5, Amotl1,
Osbpl3, Ehhadh, Coro6, Atf5, Kcnk10, Kif11, Eif3j1, Stk24, Cdc73, Rfx7, Dot1l, Eif2ak3, Epb41l3, Phf1, Slitrk4, Dgkd, Kdm7a

Gene set: mmu-miR-3096-3p
